Gene set: Cercopithecine betaherpesvirus 5 chemokine vCXCL5 (gene: UL146B)
Species: Homo sapiens
Database: Enrichr library Virus-Host PPI P-HIPSTer 2020
Set type: human proteins that interact, or are predicted to interact, with a virus or viral protein
Resource: http://phipster.org/

Genes (69):
- ARHGAP32 (Rho GTPase activating protein 32)
- ARHGEF4 (Rho guanine nucleotide exchange factor 4)
- ARRB2 (arrestin beta 2)
- BAG3 (BAG cochaperone 3)
- CCL1 (C-C motif chemokine ligand 1)
- CCL11 (C-C motif chemokine ligand 11)
- CCL13 (C-C motif chemokine ligand 13)
- CCL14 (C-C motif chemokine ligand 14)
- CCL15 (C-C motif chemokine ligand 15)
- CCL16 (C-C motif chemokine ligand 16)
- CCL17 (C-C motif chemokine ligand 17)
- CCL18 (C-C motif chemokine ligand 18)
- CCL19 (C-C motif chemokine ligand 19)
- CCL2 (C-C motif chemokine ligand 2)
- CCL22 (C-C motif chemokine ligand 22)
- CCL23 (C-C motif chemokine ligand 23)
- CCL24 (C-C motif chemokine ligand 24)
- CCL25 (C-C motif chemokine ligand 25)
- CCL26 (C-C motif chemokine ligand 26)
- CCL27 (C-C motif chemokine ligand 27)
- CCL28 (C-C motif chemokine ligand 28)
- CCL3 (C-C motif chemokine ligand 3)
- CCL3L1 (C-C motif chemokine ligand 3 like 1)
- CCL4 (C-C motif chemokine ligand 4)
- CCL4L1 (C-C motif chemokine ligand 4 like 1)
- CCL5 (C-C motif chemokine ligand 5)
- CCL7 (C-C motif chemokine ligand 7)
- CCL8 (C-C motif chemokine ligand 8)
- CD2AP (CD2 associated protein)
- CD8A (CD8 subunit alpha)
- CDK2 (cyclin dependent kinase 2)
- CSNK2A1 (casein kinase 2 alpha 1)
- CX3CL1 (C-X3-C motif chemokine ligand 1)
- CXCL1 (C-X-C motif chemokine ligand 1)
- CXCL12 (C-X-C motif chemokine ligand 12)
- CXCL2 (C-X-C motif chemokine ligand 2)
- CXCL3 (C-X-C motif chemokine ligand 3)
- CXCL5 (C-X-C motif chemokine ligand 5)
- CXCL6 (C-X-C motif chemokine ligand 6)
- CXCL8 (C-X-C motif chemokine ligand 8)
- CXCL9 (C-X-C motif chemokine ligand 9)
- DOCK1 (dedicator of cytokinesis 1)
- EGFR (epidermal growth factor receptor)
- ELAVL1 (ELAV like RNA binding protein 1)
- EP300 (EP300 lysine acetyltransferase)
- ESR1 (estrogen receptor 1)
- EZR (ezrin)
- FN1 (fibronectin 1)
- GRB2 (growth factor receptor bound protein 2)
- GSK3B (glycogen synthase kinase 3 beta)
- HSP90AA1 (heat shock protein 90 alpha family class A member 1)
- HSP90AB1 (heat shock protein 90 alpha family class B member 1)
- LILRB1 (leukocyte immunoglobulin like receptor B1)
- LILRB2 (leukocyte immunoglobulin like receptor B2)
- MSN (moesin)
- PF4 (platelet factor 4)
- PF4V1 (platelet factor 4 variant 1)
- PFAS (phosphoribosylformylglycinamidine synthase)
- PPBP (pro-platelet basic protein)
- SQSTM1 (sequestosome 1)
- SRC (SRC proto-oncogene, non-receptor tyrosine kinase)
- STAT1 (signal transducer and activator of transcription 1)
- STAT3 (signal transducer and activator of transcription 3)
- SUB1 (SUB1 regulator of transcription)
- TRIB3 (tribbles pseudokinase 3)
- TUBA1A (tubulin alpha 1a)
- TUBB4B (tubulin beta 4B class IVb)
- VCAM1 (vascular cell adhesion molecule 1)
- XCL2 (X-C motif chemokine ligand 2)
